microRNA: hsa-miR-516a-5p
Species: Homo sapiens
Database: miRecords validated targets

Validated targets (2):
- KLK10 (kallikrein related peptidase 10): PMID 20354523
- SULF1 (sulfatase 1): PMID 21169410
